Organism: Homo sapiens
Source: miEAA, NPInter mature

microRNAs (8):
hsa-miR-296-3p hsa-miR-34a-3p hsa-miR-129-5p hsa-miR-34c-5p hsa-miR-449a hsa-miR-338-3p hsa-miR-449b-3p hsa-miR-129-2-3p

microRNA set: NONHSAG037174
